Alpha-Fetoprotein, Hereditary Persistence of
Homo sapiens, Rat Genome Database disease ontology annotations

A clinically benign autosomal dominant condition characterized by continued expression of alpha-fetoprotein in adult life. Caused by heterozygous mutation in the AFP gene on chromosome 4q13.

Identifier: DOID:9007967
Synonyms: HPAFP
Parent terms: is a inherited metabolic disorder
Evidence codes: IAGP association of genotype and phenotype

Genes annotated directly (1):
- AFP (alpha fetoprotein): IAGP from ClinVar; IAGP from OMIM; IAGP from ClinVar PMID:25741868
